POLD4
Homo sapiens, Harmonizome dataset Pathway Commons Protein-Protein Interactions

polymerase (DNA-directed), delta 4, accessory subunit. This gene encodes the smallest subunit of DNA polymerase delta. DNA polymerase delta possesses both polymerase and 3' to 5' exonuclease activity and plays a critical role in DNA replication and repair. The encoded protein enhances the activity of DNA polymerase delta and plays a role in fork repair and stabilization through interactions with the DNA helicase Bloom syndrome protein. Alternatively spliced transcript variants encoding multiple isoforms have been observed for this gene. [provided by RefSeq, Mar 2012] (NCBI Entrez Gene Database, 57804)

Link: http://www.ncbi.nlm.nih.gov/gene/57804
Set type: interacting protein
Association: protein-protein associations from low-throughput or high-throughput protein-protein interaction data
Measurement: association by data aggregation

Genes (20):
- APEX1 (apurinic/apyrimidinic endodeoxyribonuclease 1)
- FEN1 (flap structure-specific endonuclease 1)
- HNF4A (hepatocyte nuclear factor 4 alpha)
- LIG1 (DNA ligase 1)
- MAX (MYC associated transcriptional regulator X)
- MYC (MYC proto-oncogene, bHLH transcription factor)
- PCNA (proliferating cell nuclear antigen)
- POLD1 (DNA polymerase delta 1, catalytic subunit)
- POLD2 (DNA polymerase delta 2, accessory subunit)
- POLD3 (DNA polymerase delta 3, accessory subunit)
- POLE (DNA polymerase epsilon, catalytic subunit)
- POLE2 (DNA polymerase epsilon 2, accessory subunit)
- RPA1 (replication protein A1)
- RPA2 (replication protein A2)
- RPA3 (replication protein A3)
- SEC23IP (SEC23 interacting protein)
- SPRTN (SprT-like N-terminal domain)
- TAF1 (TATA-box binding protein associated factor 1)
- UBC (ubiquitin C)
- WRNIP1 (WRN helicase interacting protein 1)
